Organism: Drosophila melanogaster
Source: FlyEnrichr library GO Biological Process 2018
Set type: genes annotated to a Gene Ontology biological process

Genes (16):
Brms1, CG14220, CG1620, ebi, HDAC1, HDAC3, HDAC4, HDAC6, MRG15, msl-3, MTA1-like, Sin3A, Sirt1, Sirt2, Sirt4, Sirt6

Gene list: histone deacetylation (GO:0016575)
